Organism: Arabidopsis thaliana
Source: miEAA, GO Annotations indirect mature

microRNAs (12):
- ath-miR167b
- ath-miR396a-5p
- ath-miR164b-5p
- ath-miR172d-3p
- ath-miR169a-5p
- ath-miR173-5p
- ath-miR172c
- ath-miR167a-5p
- ath-miR164a
- ath-miR156f-5p
- ath-miR396b-5p
- ath-miR172b-3p

microRNA set: transcription cis-regulatory region binding (GO:0000976)
